Gene list: PMC10779870__F13
Species: Homo sapiens
Database: Harmonizome dataset PFOCR Pathway Figure Associations 2024
Description: Proposed molecular effects of fucoxanthin through modulation of genes and proteins of the PI3K-AKT signaling pathway in TNF-Alpha-stimulated MDA-MB-231 and MDA-MB-468 cells (Pathway Figure Optical Character Recognition, )
Study: PMC10779870
Link: https://pfocr.wikipathways.org/figures/PMC10779870__F13.html
Set type: pathway
Association: protein-pathway associations extracted from figures in published literature
Measurement: association by literature curation

Genes (12):
EIF4B, EIF4EBP1, ELK1, FOXO1, HRAS, IRS1, MAPK3, PDK2, PTK2, RASA1, RHOA, TIRAP
